microRNA: hsa-miR-1260a
Species: Homo sapiens
Database: DIANA-TarBase v9

Targets supported by HITS-CLIP (16):
- HCFC1 (host cell factor C1)
- MYH9 (myosin heavy chain 9)
- YWHAE (tyrosine 3-monooxygenase/tryptophan 5-monooxygenase activation protein epsilon)
- CSRP2 (cysteine and glycine rich protein 2)
- RBM14-RBM4 (RBM14-RBM4 readthrough)
- TMEM107 (transmembrane protein 107)
- NTN4 (netrin 4)
- SLC35F5 (solute carrier family 35 member F5)
- KPNA6 (karyopherin subunit alpha 6)
- TIMP3 (TIMP metallopeptidase inhibitor 3)
- WLS (Wnt ligand secretion mediator)
- MSMO1 (methylsterol monooxygenase 1)
- ACLY (ATP citrate lyase)
- FOXK2 (forkhead box K2)
- ZDHHC3 (zDHHC palmitoyltransferase 3)
- NCOA6 (nuclear receptor coactivator 6)

Targets supported by PAR-CLIP (89):
- ACTR3 (actin related protein 3)
- ACVR2B (activin A receptor type 2B)
- AKIRIN2 (akirin 2)
- ARRDC3 (arrestin domain containing 3)
- ATXN7L3B (ataxin 7 like 3B)
- BAG3 (BAG cochaperone 3)
- BCL2 (BCL2 apoptosis regulator)
- C6orf62 (chromosome 6 open reading frame 62)
- CALR (calreticulin)
- CCND2 (cyclin D2)
- CDC16 (cell division cycle 16)
- CDC23 (cell division cycle 23)
- CDH2 (cadherin 2)
- CFAP418 (cilia and flagella associated protein 418)
- CLINT1 (clathrin interactor 1)
- COMMD1 (copper metabolism domain containing 1)
- COPG1 (coat protein complex I subunit gamma 1)
- CREBRF (CREB3 regulatory factor)
- CTNNA1 (catenin alpha 1)
- DDX43 (DEAD-box helicase 43)
- DEK (DEK proto-oncogene)
- DENND6A (DENN domain containing 6A)
- DTX3L (deltex E3 ubiquitin ligase 3L)
- DYRK1A (dual specificity tyrosine phosphorylation regulated kinase 1A)
- EIF2AK4 (eukaryotic translation initiation factor 2 alpha kinase 4)
- EIF3A (eukaryotic translation initiation factor 3 subunit A)
- FRS2 (fibroblast growth factor receptor substrate 2)
- GNB1 (G protein subunit beta 1)
- H3-3B (H3.3 histone B)
- HBP1 (HMG-box transcription factor 1)
- HIF1A (hypoxia inducible factor 1 subunit alpha)
- HMGXB4 (HMG-box containing 4)
- HNRNPDL (heterogeneous nuclear ribonucleoprotein D like)
- HNRNPH3 (heterogeneous nuclear ribonucleoprotein H3)
- HNRNPK (heterogeneous nuclear ribonucleoprotein K)
- IRF8 (interferon regulatory factor 8)
- KBTBD8 (kelch repeat and BTB domain containing 8)
- KDM6B (lysine demethylase 6B)
- KLHL15 (kelch like family member 15)
- KPNA1 (karyopherin subunit alpha 1)
- KPNB1 (karyopherin subunit beta 1)
- LACC1 (laccase domain multifunctional purine nucleosidase 1)
- LMOD1 (leiomodin 1)
- LOC112694756 (uncharaterized LOC112694756)
- LOC128125822 (uncharacterized LOC128125822)
- MARCHF7 (membrane associated ring-CH-type finger 7)
- MBNL3 (muscleblind like splicing regulator 3)
- MED16 (mediator complex subunit 16)
- MFSD6 (major facilitator superfamily domain containing 6)
- NUP210 (nucleoporin 210)
- OAS2 (2'-5'-oligoadenylate synthetase 2)
- OCRL (OCRL inositol polyphosphate-5-phosphatase)
- PCBP2 (poly(rC) binding protein 2)
- PCF11 (PCF11 cleavage and polyadenylation factor subunit)
- PDCD4 (programmed cell death 4)
- PDCL (phosducin like)
- PIP4P1 (phosphatidylinositol-4,5-bisphosphate 4-phosphatase 1)
- PLRG1 (pleiotropic regulator 1)
- POLR2C (RNA polymerase II subunit C)
- PSMA4 (proteasome 20S subunit alpha 4)
- PTPN12 (protein tyrosine phosphatase non-receptor type 12)
- QRICH1 (glutamine rich 1)
- RAB11FIP2 (RAB11 family interacting protein 2)
- RAC1 (Rac family small GTPase 1)
- RBM12 (RNA binding motif protein 12)
- RC3H2 (ring finger and CCCH-type domains 2)
- RUFY1 (RUN and FYVE domain containing 1)
- SAMD12 (sterile alpha motif domain containing 12)
- SCD (stearoyl-CoA desaturase)
- SNRPD1 (small nuclear ribonucleoprotein D1 polypeptide)
- STARD9 (StAR related lipid transfer domain containing 9)
- TANC1 (tetratricopeptide repeat, ankyrin repeat and coiled-coil containing 1)
- TMEM123 (transmembrane protein 123)
- TNRC6B (trinucleotide repeat containing adaptor 6B)
- TOB2 (transducer of ERBB2, 2)
- TWF1 (twinfilin actin binding protein 1)
- UBE2D3 (ubiquitin conjugating enzyme E2 D3)
- UBE3C (ubiquitin protein ligase E3C)
- UBQLN1 (ubiquilin 1)
- UHMK1 (U2AF homology motif kinase 1)
- WASHC4 (WASH complex subunit 4)
- WDR76 (WD repeat domain 76)
- WNK1 (WNK lysine deficient protein kinase 1)
- XPO1 (exportin 1)
- YKT6 (YKT6 vesicular SNARE protein)
- YTHDF2 (YTH N6-methyladenosine RNA binding protein F2)
- ZNF322 (zinc finger protein 322)
- ZNF512 (zinc finger protein 512)
- ZNF711 (ZFX family zinc finger ZNF711)
